Organism: Homo sapiens
Source: Human Phenotype Ontology gene annotations

Genes with this phenotype in their diseases (1):
- IARS2 (isoleucyl-tRNA synthetase 2, mitochondrial): Leigh syndrome (ORPHA:506, frequent)

Phenotype: Complex organic aciduria
Identifier: HP:0008336
Parent terms: is a Organic aciduria
